Organism: Mus musculus
Source: MSigDB 2026.2.Mm, Mammalian Phenotype Ontology

Members (20):
Adam17 Bmp4 Col4a1 Cyp1b1 Foxc1 Foxe3 Foxf2 Ints15 Lgr4 Limk2 Lmx1b Msx2 Pax6 Pitx2 Ppp1r13l Sh3pxd2b Stk35 Ten1 Vav2 Zeb1

Gene list: MP_ANTERIOR_IRIS_SYNECHIA
adhesion of the iris to the cornea
Exact source: MP:0011481
